microRNA set: GO0048312 intracellular distribution of mitochondria
Species: Homo sapiens
Database: miEAA, miRWalk GO mature

microRNAs (8):
- hsa-miR-320a-3p
- hsa-miR-1301-3p
- hsa-miR-205-5p
- hsa-miR-335-5p
- hsa-miR-99a-5p
- hsa-miR-124-3p
- hsa-miR-324-3p
- hsa-miR-186-5p
